spinocerebellar ataxia 17
Homo sapiens, Rat Genome Database disease ontology annotations

An autosomal dominant cerebellar ataxia that is characterized by chorea, dementia, dystonia, spasiticity and seizure, has material basis in CAG repeat expansion in the TBP gene.

Identifier: DOID:0050967
Synonyms: cerebelloparenchymal disorder II; CPD2; CPD, late-onset recessive type; HDL4; Huntington's Disease-Like 4; Huntington Disease-Like 4
Parent terms: is a digenic disease; is a autosomal dominant cerebellar ataxia; is a olivopontocerebellar atrophy
Evidence codes: EXP inferred from experiment; IAGP association of genotype and phenotype; IMP mutant phenotype; ISS sequence or structural similarity

Genes annotated directly (9):
- ATP5F1B (ATP synthase F1 subunit beta): EXP from CTD PMID:24413982
- HMOX1 (heme oxygenase 1): EXP from CTD PMID:24413982
- HSPA5 (heat shock protein family A (Hsp70) member 5): EXP from CTD PMID:24413982
- HSPA8 (heat shock protein family A (Hsp70) member 8): EXP from CTD PMID:24413982
- HYOU1 (hypoxia up-regulated 1): EXP from CTD PMID:24413982
- NQO1 (NAD(P)H quinone dehydrogenase 1): EXP from CTD PMID:24413982
- P4HB (prolyl 4-hydroxylase subunit beta): EXP from CTD PMID:24413982
- PDIA3 (protein disulfide isomerase family A member 3): EXP from CTD PMID:24413982
- TBP (TATA-box binding protein): EXP from CTD; IAGP from ClinVar PMID:24033266; IAGP from ClinVar PMID:25741868; 2 more | susceptibility, IAGP from OMIM
